Organism: Homo sapiens
Source: GenCC gene-disease validity submissions

Genes (1):
- ESCO2 (establishment of sister chromatid cohesion N-acetyltransferase 2): definitive (autosomal recessive, ClinGen) PMID:15821733 PMID:18411254; strong (autosomal recessive, Labcorp Genetics (formerly Invitae)) PMID:15821733 PMID:16380922; definitive (autosomal recessive, G2P) PMID:495649 PMID:3740099; strong (autosomal recessive, PanelApp Australia) PMID:32977150; 1 more

Disease: Roberts-SC phocomelia syndrome
Identifier: MONDO:0100253
